GO term: ER to Golgi transport vesicle membrane
Species: Homo sapiens
Database: Gene Ontology annotations
Description: The lipid bilayer surrounding a vesicle transporting substances from the endoplasmic reticulum to the Golgi.
Identifier: GO:0012507
Synonyms: COPII coated vesicle membrane; endoplasmic reticulum to Golgi transport vesicle membrane; endoplasmic reticulum-Golgi transport vesicle membrane; ER to Golgi constitutive secretory pathway transport vesicle membrane; ER-Golgi transport vesicle membrane
Parent terms: is a transport vesicle membrane; is a coated vesicle membrane; part of COPII-coated ER to Golgi transport vesicle
Child terms with annotated genes: COPII vesicle coat (16)
Aspect: cellular component
Evidence codes: IBA biological aspect of ancestor; IDA direct assay; IEA electronic annotation; IGI genetic interaction; TAS traceable author statement

Genes annotated directly (5):
- SEC22B (SEC22 homolog B, vesicle trafficking protein): located in, IDA PMID:17499046; TAS
- GOSR2 (golgi SNAP receptor complex member 2): is active in, IBA | located in, TAS
- SLC30A5 (solute carrier family 30 member 5): located in, IDA PMID:15525635; IEA
- USO1 (USO1 vesicle transport factor): is active in, IBA | located in, TAS
- SEC23A (SEC23 homolog A, COPII component): located in, IGI with UniProtKB:P15303 PMID:8898360; TAS; IEA

Genes annotated directly: is active in, IBA (4):
- SEC16A (SEC16 homolog A, endoplasmic reticulum export factor)
- SEC16B (SEC16 homolog B, endoplasmic reticulum export factor)
- VTI1A (vesicle transport through interaction with t-SNAREs 1A)
- VTI1B (vesicle transport through interaction with t-SNAREs 1B)

Genes annotated directly: located in, IEA (11):
- PDCD6 (programmed cell death 6)
- PEF1 (penta-EF-hand domain containing 1)
- SCAP (SREBF chaperone)
- SEC23B (SEC23 homolog B, COPII component)
- SEC23IP (SEC23 interacting protein)
- SEC31B (SEC31 homolog B, COPII component)
- SREBF1 (sterol regulatory element binding transcription factor 1)
- SREBF2 (sterol regulatory element binding transcription factor 2)
- STX17 (syntaxin 17)
- TMED7 (transmembrane p24 trafficking protein 7)
- VMA21 (vacuolar ATPase assembly factor VMA21)

Genes annotated directly: located in, TAS; IEA (13):
- HLA-A (major histocompatibility complex, class I, A)
- HLA-B (major histocompatibility complex, class I, B)
- HLA-C (major histocompatibility complex, class I, C)
- HLA-E (major histocompatibility complex, class I, E)
- HLA-F (major histocompatibility complex, class I, F)
- HLA-G (major histocompatibility complex, class I, G)
- HLA-H (major histocompatibility complex, class I, H (pseudogene))
- SEC13 (SEC13 homolog, nuclear pore and COPII component)
- SEC24A (SEC24 homolog A, COPII component)
- SEC24B (SEC24 homolog B, COPII component)
- SEC24C (SEC24 homolog C, COPII component)
- SEC24D (SEC24 homolog D, COPII component)
- SEC31A (SEC31 homolog A, COPII component)

Genes annotated directly: located in, TAS (27):
STX5, HLA-DQA2, HLA-DRA, TMED10, CNIH3, HLA-DQB2, CD74, GRIA1, B2M, HLA-DRB5, HLA-DQA1, CD59, HLA-DPA1, LMAN1, FOLR1, HLA-DQB1, TMED2, CNIH2, HLA-DPB1, SAR1B, HLA-DRB4, TGFA, AREG, HLA-DRB1, MCFD2,
CNIH1, HLA-DRB3

Further genes annotated to more specific terms (3):
CIDEB, KLHL12, SAR1A
